Kinase: MYO3B (myosin IIIB)
Species: Homo sapiens
Database: KEA3, BioGRID 2021 library
Content: binding partners from BioGRID

Interacting proteins (10):
- YAP1 (Yes1 associated transcriptional regulator)
- ATP6V1B1 (ATPase H+ transporting V1 subunit B1)
- CDC73 (cell division cycle 73)
- HSP90AA1 (heat shock protein 90 alpha family class A member 1)
- KIF14 (kinesin family member 14)
- ANLN (anillin, actin binding protein)
- KIF20A (kinesin family member 20A)
- TFCP2 (transcription factor CP2)
- RNF123 (ring finger protein 123)
- MYC (MYC proto-oncogene, bHLH transcription factor)
